Tropomyosins (TPM)
Homo sapiens, HGNC gene groups

Tropomyosins are a large family of integral components of actin filaments that play a critical role in regulating the function of actin filaments in both muscle and nonmuscle cells. These proteins consist of rod-shaped coiled-coil hetero- or homo-dimers that lie along the α-helical groove of most actin filaments. Interaction occurs along the length of the actin filament, with dimers aligning in a head-to-tail fashion. References: PMID:25369766.

Identifier: HGNC group 777

Members (4):
- TPM1 (tropomyosin 1)
- TPM2 (tropomyosin 2)
- TPM3 (tropomyosin 3)
- TPM4 (tropomyosin 4)
